mmu-miR-6976-5p
Mus musculus, DIANA-TarBase v9

Targets supported by HITS-CLIP (2):
- Gigyf1 (GRB10 interacting GYF protein 1)
- Ifi47 (interferon gamma inducible protein 47)
